Organism: Danio rerio
Source: Gene Ontology annotations
Aspect: molecular function
Evidence codes: IBA biological aspect of ancestor; IEA electronic annotation; IPI physical interaction; ISS sequence or structural similarity

Genes annotated directly (4):
- igfbp2a: enables, IPI with UniProtKB:P01344 PMID:10611375; IBA
- igfbp5b: enables, IBA
- igfbp6b: enables, IBA; IEA
- igfbp2b: enables, ISS; IBA

GO term: insulin-like growth factor II binding
Binding to insulin-like growth factor II.
Identifier: GO:0031995
Synonyms: IGF-II binding
Parent terms: is a insulin-like growth factor binding
